Phoenicopterus ruber ruber: curated Gene Ontology annotations
Source: UniProt-GOA
Evidence codes: ISS sequence or structural similarity

axon (cellular component, GO:0030424)
- N337_04218 (Neuronal acetylcholine receptor subunit alpha-7): located in, ISS (part of midbrain; part of diencephalic nucleus; part of neuropil)

cell body (cellular component, GO:0044297)
- N337_09082 (Actin, aortic smooth muscle): located in, ISS (part of mesenchymal stem cell)

cytoplasm (cellular component, GO:0005737)
- N337_04218: located in, ISS (part of midbrain; part of diencephalic nucleus; part of neuropil)
- N337_04761 (Aquaporin-5): located in, ISS (part of crypt of Lieberkuhn of jejunum)
- N337_08109 (Eukaryotic translation initiation factor 2 subunit 1): located in, ISS
- N337_09082: located in, ISS (part of mesenchymal stem cell)

cytoskeleton (cellular component, GO:0005856)
- N337_03613 (Actin, cytoplasmic 1): located in, ISS

dendrite (cellular component, GO:0030425)
- N337_04218: located in, ISS (part of midbrain; part of diencephalic nucleus; part of neuropil)

dense body (cellular component, GO:0097433)
- N337_03613: located in, ISS

extracellular region (cellular component, GO:0005576)
- N337_06918 (Thyroglobulin type-1 domain-containing protein): located in, ISS
- N337_01408 (Growth/differentiation factor 8): located in, ISS
- N337_08881 (Ribosome receptor lysine/proline rich domain-containing protein): located in, ISS

filopodium (cellular component, GO:0030175)
- N337_09082: located in, ISS (part of mesenchymal stem cell)

focal adhesion (cellular component, GO:0005925)
- N337_04129 (Paxillin): located in, ISS
- N337_03613: located in, ISS

lamellipodium (cellular component, GO:0030027)
- N337_09082: located in, ISS (part of mesenchymal stem cell)

nucleus (cellular component, GO:0005634)
- N337_07624 (Actin-related protein 6): located in, ISS

perikaryon (cellular component, GO:0043204)
- N337_04218: located in, ISS (part of midbrain; part of diencephalic nucleus; part of neuropil)

perinuclear region of cytoplasm (cellular component, GO:0048471)
- N337_08881: located in, ISS

plasma membrane (cellular component, GO:0005886)
- N337_04129: located in, ISS
- N337_00796 (G-protein coupled receptors family 1 profile domain-containing protein): located in, ISS
- N337_13339 (Protein kinase C alpha type): located in, ISS
- N337_03613: located in, ISS

secretory granule (cellular component, GO:0030141)
- N337_08881: located in, ISS

stress fiber (cellular component, GO:0001725)
- N337_04129: located in, ISS

DNA geometric change (biological process, GO:0032392)
- N337_04331 (High mobility group protein B3): involved in, ISS

absorption of visible light (biological process, GO:0016038)
- N337_06330 (Rhodopsin): involved in, ISS

calcium-mediated signaling (biological process, GO:0019722)
- N337_00796: involved in, ISS

chondrocyte development (biological process, GO:0002063)
- N337_13551 (receptor protein serine/threonine kinase): involved in, ISS

endochondral bone morphogenesis (biological process, GO:0060350)
- N337_13551: involved in, ISS
- N337_00854 (Bone morphogenetic protein receptor type-2): involved in, ISS

epithelial to mesenchymal transition involved in endocardial cushion formation (biological process, GO:0003198)
- N337_08881: involved in, ISS

light absorption (biological process, GO:0016037)
- N337_06330: involved in, ISS

mesenchyme migration (biological process, GO:0090131)
- N337_09082: involved in, ISS

muscle cell proliferation (biological process, GO:0033002)
- N337_01408: involved in, ISS

negative regulation of chondrocyte proliferation (biological process, GO:1902731)
- N337_13551: involved in, ISS

negative regulation of gene expression (biological process, GO:0010629)
- N337_04806 (Hepatocyte growth factor): involved in, ISS (occurs in skeletal muscle satellite cell); involved in, ISS

negative regulation of myoblast proliferation (biological process, GO:2000818)
- N337_01408: involved in, ISS

negative regulation of satellite cell differentiation (biological process, GO:1902725)
- N337_01408: involved in, ISS
- N337_04806: involved in, ISS

negative regulation of skeletal muscle satellite cell proliferation (biological process, GO:1902723)
- N337_01408: involved in, ISS

positive regulation of cartilage development (biological process, GO:0061036)
- N337_13551: involved in, ISS
- N337_00854: involved in, ISS

positive regulation of gene expression (biological process, GO:0010628)
- N337_09082: involved in, ISS (has input UniProtKB:E1C3A6)
- N337_04806: involved in, ISS (occurs in skeletal muscle satellite cell); involved in, ISS

positive regulation of protein phosphorylation (biological process, GO:0001934)
- N337_04806: involved in, ISS (occurs in skeletal muscle satellite cell)

positive regulation of skeletal muscle satellite cell proliferation (biological process, GO:1902724)
- N337_04806: involved in, ISS

protein sumoylation (biological process, GO:0016925)
- N337_12399 (Small ubiquitin-related modifier): involved in, ISS

proteoglycan biosynthetic process (biological process, GO:0030166)
- N337_13551: involved in, ISS
- N337_00854: involved in, ISS

response to growth hormone (biological process, GO:0060416)
- N337_13457 (Choline O-acetyltransferase): involved in, ISS (occurs in cholinergic neuron; occurs in spinal cord)

skeletal muscle satellite cell migration (biological process, GO:1902766)
- N337_13419 (Transforming protein RhoA): involved in, ISS

wound healing, spreading of cells (biological process, GO:0044319)
- N337_13419: involved in, ISS

DNA binding, bending (molecular function, GO:0008301)
- N337_04331: enables, ISS

G protein-coupled receptor activity (molecular function, GO:0004930)
- N337_00796: enables, ISS

choline O-acetyltransferase activity (molecular function, GO:0004102)
- N337_13457: enables, ISS

four-way junction DNA binding (molecular function, GO:0000400)
- N337_04331: enables, ISS

peptide hormone binding (molecular function, GO:0017046)
- N337_00796: enables, ISS

transmembrane signaling receptor activity (molecular function, GO:0004888)
- N337_00796: enables, ISS

vinculin binding (molecular function, GO:0017166)
- N337_04129: enables, ISS
